Organism: Gallus gallus
Source: miEAA, miRBase Seed family mature

microRNAs (1):
gga-miR-12270-3p

microRNA set: AGCCCUG
